HRG
Homo sapiens, Harmonizome dataset Pathway Commons Protein-Protein Interactions

histidine-rich glycoprotein. This histidine-rich glycoprotein contains two cystatin-like domains and is located in plasma and platelets. The physiological function has not been determined but it is known that the protein binds heme, dyes and divalent metal ions. The encoded protein also has a peptide that displays antimicrobial activity against C. albicans, E. coli, S. aureus, P. aeruginosa, and E. faecalis. It can inhibit rosette formation and interacts with heparin, thrombospondin and plasminogen. Two of the protein's effects, the inhibition of fibrinolysis and the reduction of inhibition of coagulation, indicate a potential prothrombotic effect. Mutations in this gene lead to thrombophilia due to abnormal histidine-rich glycoprotein levels. [provided by RefSeq, Nov 2014] (NCBI Entrez Gene Database, 3273)

Link: http://www.ncbi.nlm.nih.gov/gene/3273
Set type: interacting protein
Association: protein-protein associations from low-throughput or high-throughput protein-protein interaction data
Measurement: association by data aggregation

Genes (90):
OPTN, FCGR1A, DUOX1, SPRY1, PLAU, CD5L, APOA2, CFB, SHBG, ORM2, LUM, FGA, HPR, CLU, C1QA, THBS1, ITIH2, APOE, ITIH1, VTN, A2M, GNAI2, APOC2, IGHG2, IGFALS,
ITIH4, KNG1, APOA4, FGG, ASPM, C4BPB, C4A, FN1, PON3, TRIM33, F2, C9, AHSG, KIRREL1, APOA1, C1R, APOC3, GC, RABAC1, TNFRSF1A, CFH, PLSCR1, PLG, CACNA1D, APOC1,
DNA2, PON1, PROS1, IGLL5, HP, SPTLC2, SAA4, CACNA2D2, CHRD, CACNA1C, ALB, CACNB2, CACNB3, AMBP, A1BG, APOM, SERPIND1, C3, FGB, VWF, CP, EPYC, C4BPA, C1S, GCC2,
IGLC2, KIAA0753, GNAI1, COL6A6, APCS, RCHY1, SAA2, UBE2L3, C1QB, LBP, PLAUR, TTR, KLC1, C6, SERPINA1
